Gene set: PWP1
Species: Saccharomyces cerevisiae
Database: YeastEnrichr library PPI Hubs BioGRID 2018
Set type: interaction partners of the named gene

Genes (95):
- ACT1 (actin)
- AIM4 (Aim4p)
- ALK2 (protein kinase ALK2)
- APM1 (Apm1p)
- ARX1 (putative hydrolase)
- ASN2 (asparagine synthase (glutamine-hydrolyzing) 2)
- BCK1 (mitogen-activated protein kinase kinase kinase BCK1)
- BFR1 (Bfr1p)
- BRE1 (E3 ubiquitin-protein ligase BRE1)
- BRX1 (ribosome biogenesis protein BRX1)
- BUD20 (Bud20p)
- BUL2 (ubiquitin-ubiquitin ligase BUL2)
- CAP1 (Cap1p)
- CAP2 (F-actin-capping protein subunit beta)
- CBF5 (pseudouridine synthase CBF5)
- CCT2 (chaperonin-containing T-complex subunit CCT2)
- CCT3 (chaperonin-containing T-complex subunit CCT3)
- CCT5 (chaperonin-containing T-complex subunit CCT5)
- CCT6 (chaperonin-containing T-complex subunit CCT6)
- CIC1 (Cic1p)
- CKA1 (casein kinase 2 catalytic subunit CKA1)
- CMD1 (calmodulin)
- CRM1 (exportin CRM1)
- CRN1 (coronin)
- CTK1 (cyclin-dependent serine/threonine protein kinase CTK1)
- DBP2 (DEAD-box ATP-dependent RNA helicase DBP2)
- DBP3 (RNA-dependent ATPase DBP3)
- DBP6 (putative ATP-dependent RNA helicase DBP6)
- DHH1 (DExD/H-box ATP-dependent RNA helicase DHH1)
- EBP2 (Ebp2p)
- ELA1 (elongin A)
- ENO2 (phosphopyruvate hydratase ENO2)
- ESP1 (separase)
- EST1 (Est1p)
- FPR4 (peptidylprolyl isomerase FPR4)
- FRK1 (protein kinase FRK1)
- GAR1 (H/ACA snoRNP pseudouridylase subunit GAR1)
- GIS2 (mRNA-binding translational activator GIS2)
- HEM15 (ferrochelatase HEM15)
- HRK1 (putative serine/threonine protein kinase HRK1)
- HSP82 (Hsp90 family chaperone HSP82)
- HTA2 (histone H2A)
- ITS2-1 (miscRNA)
- KNS1 (serine/threonine protein kinase KNS1)
- LOC1 (Loc1p)
- LSG1 (ribosome biogenesis GTPase LSG1)
- MMS22 (Mms22p)
- MUS81 (Mus81p)
- MYO1 (myosin 1)
- MYO2 (myosin 2)
- MYO4 (myosin 4)
- MYO5 (myosin 5)
- NAN1 (Nan1p)
- NOC2 (mRNA-binding ribosome synthesis protein NOC2)
- NOC4 (ribosome biosynthesis protein NOC4)
- NOP12 (rRNA-processing protein NOP12)
- NOP58 (RNA-processing protein NOP58)
- NOP6 (Nop6p)
- NOP7 (mRNA-binding ribosome synthesis protein NOP7)
- PDP3 (Pdp3p)
- PKH3 (protein kinase PKH3)
- POL5 (DNA-directed DNA polymerase)
- PRK1 (serine/threonine protein kinase PRK1)
- PWP1 (rRNA-processing protein PWP1)
- QCR2 (ubiquinol--cytochrome-c reductase subunit 2)
- RDN25-1 (25S ribosomal RNA)
- RDN37-1 (miscRNA)
- RDN58-1 (5.8S ribosomal RNA)
- RGC1 (Rgc1p)
- RLP7 (Rlp7p)
- RPA135 (DNA-directed RNA polymerase I core subunit RPA135)
- RPC82 (DNA-directed RNA polymerase III subunit C82)
- RPF2 (rRNA-binding ribosome biosynthesis protein RPF2)
- RPL15B (60S ribosomal protein eL15 RPL15B)
- RPS22B (40S ribosomal protein uS8 RPS22B)
- RRP12 (mRNA-binding protein RRP12)
- RRP5 (Rrp5p)
- SBP1 (Sbp1p)
- SGV1 (cyclin-dependent serine/threonine protein kinase SGV1)
- SHE2 (She2p)
- SHE3 (She3p)
- SMC1 (cohesin subunit SMC1)
- SPB4 (ATP-dependent RNA helicase SPB4)
- SPT16 (chromatin-remodeling protein SPT16)
- SSA1 (Hsp70 family ATPase SSA1)
- SSB1 (Hsp70 family ATPase SSB1)
- SSB2 (Hsp70 family ATPase SSB2)
- SSF1 (rRNA-binding ribosome biosynthesis protein)
- TCP1 (chaperonin-containing T-complex alpha subunit TCP1)
- TYW1 (putative tRNA 4-demethylwyosine synthase)
- UBP10 (ubiquitin-specific protease UBP10)
- UBP3 (mRNA-binding ubiquitin-specific protease UBP3)
- URN1 (Urn1p)
- UTP8 (Utp8p)
- VIP1 (inositol polyphosphate kinase VIP1)
